histone H3K4me1 reader activity
Macaca mulatta, Gene Ontology annotations

A histone reader that recognizes a histone H3 monomethylated at lysine 4.

Identifier: GO:0140109
Parent terms: is a histone H3 reader activity
Aspect: molecular function
Evidence codes: IEA electronic annotation

Genes annotated directly (2):
- WDR5 (WD repeat domain 5): enables, IEA
- ZMYND8 (zinc finger MYND-type containing 8): enables, IEA
